Organism: Homo sapiens
Source: Enrichr library DisGeNET
Set type: genes associated with a disease
Resource: https://www.disgenet.org

Genes (35):
ALPK1 CDK14 CDKL2 DAPK3 EPHB6 ERBB3 HAGLR HCK LMTK1 LRRK2 MAP3K14 MAST2 MATK MELK MTOR MYLK MYO3A NEK10 NRBP1 PAX8 PAX8-AS1 ROR1 RPS6KB2 RPS6KC1 RYK
SBK1 SNRK SPEG TNK2 TP53 TRRAP TTN ULK1 WEE2 WNK4

Set: Ovarian Mucinous Adenocarcinoma
